absent brachiocephalic trunk
Mus musculus, Mouse Genome Informatics, Mammalian Phenotype annotations of single-gene genotypes

absence of the short first aortic arch branch which divides into the right subclavian artery and the right common carotid artery

Identifier: MP:0013810
Synonyms: absent brachiocephalic artery; absent innominate artery
Parent terms: is a abnormal brachiocephalic trunk morphology

Genes whose perturbation gives this phenotype (1):
- Setd5 (SET domain containing 5): Setd5<tm1a(EUCOMM)Wtsi>/Setd5<+>
